Organism: Homo sapiens
Source: Harmonizome dataset Roadmap Epigenomics Cell and Tissue Gene Expression Profiles
Set type: cell type or tissue
Association: gene-cell type or tissue associations by differential expression of gene across cell types and tissues
Measurement: gene expression by RNA-seq

High expression (692):
USP9X MED14 PRR14L HESX1 SNRPN SNURF CTPS2 FRAT2 ZNF202 MTA3 DIAPH2 AP1S2 QSER1 AASS TRIM24 EPHX3 PCBP1 POLA1 RNF167 SLC29A3 TRIM28 MDN1 BCOR SYN3 PWWP2A
NSD1 ZNF613 BEND3 KCND1 MFGE8 ERBB2 YBX2 TNRC6A NECTIN2 BPTF SMS CAD PODXL CARM1 ZNF544 LAPTM4B TMX1 M1AP JADE1 ZFHX2 SOX13 TCF7L2 TCF7L1 FGFR1 FOXH1
SLC39A1 GTF3C2 SLC16A1 SCLY DNMT3B POU5F1B FAM222B ZNF589 PRR12 RBM14 GLI1 RHBDD3 LPCAT3 CBL AUTS2 NLGN4X ROR1 TERF1 PHC1 DRD4 ZNF616 ZNF134 HUWE1 ZNF649 ZIK1
PFAS ZNF93 MAD2L2 SREBF2 LRP6 LARS2 MIER2 PPT1 UBAP2L ANKLE1 PPRC1 ZBTB3 ARHGEF19 ZNF732 TTLL4 LMBR1 SCAP GALNT7 ZMYM3 HPDL FRAS1 EFNA4 PHACTR2 TCN2 NASP
RBM41 TMEM184C SENP2 ZNF519 NLN ARMH4 STK35 PCDH1 JARID2 RABGAP1L TCOF1 NME4 FZD7 MFHAS1 ALPL PROSER1 ZNF398 ARL17A GTF3C1 SLC29A1 PGRMC1 ADGRG2 TAF4 MDC1 TXLNG
ARL17B SF3A2 HELLS PRDX4 NOP56 MORC2 G6PC3 PTBP1 ACVR2B SRSF2 SNRPB ZNF462 TMEM221 USP44 ZMYND8 ZNF480 FLVCR1 ZBTB39 TAF6 ACTMAP CDYL UBE4B CNOT1 CNNM2 CACHD1
LARGE2 RRP1B ZBTB9 LIG3 SMPDL3B RCN2 SLC44A1 TLCD1 ZNF90 POU5F1 RFX1 ZNF253 UBAP2 FAM234B FZD5 CNOT3 ZMYM2 RBPMS ZNF814 PALB2 POLE ZNF195 AKIRIN1 UGP2 VASH2
GFPT2 NOTCH3 ZNF551 USP10 ATP8A2 CUZD1 CILP2 UNG GSPT2 PSPC1 AMMECR1 MESD KDM6A SALL2 ATF7IP UBR4 CDKL5 HPS3 MTMR12 ARID1A SRRM1 NCKIPSD RCE1 TXNDC16 TMEFF1
FLAD1 ANOS1 ZNF788P ATIC BSG SCAF4 MSANTD2 THOC6 DOLPP1 TESMIN SEMA6A SNRPA TXNDC12 PRRC2A SF3B4 AMD1 GPR143 UST FAM124A USP28 PTPRG ATP13A2 ZNF281 UBE2G1 CREB3L4
SLC75A1 RET GRID2IP XKR8 RAVER1 KDELR1 DESI2 BEX3 HCFC1 PCDHB5 ALMS1 ZNF786 LRRN1 TTI1 MTA1 PRKX TSPAN33 SMG5 MSANTD3-TMEFF1 WNK3 MMP24 TTLL12 WDR62 KMT5C GARIN5A
POU2F1 EFNA3 CCDC6 PARP1 CEBPZ ZNF714 PRCC EP300 RPAP1 HNRNPAB SLC39A10 B3GNT7 SLC7A8 ZNF775 SYNGR3 EPHB4 ARID3B DAXX TET1 R3HDM1 TMEM64 TP53 B4GALT4 CTBP2 PIM2
PGAM1 DDX11 ATP1B3 MMP25 GPR176 PRKDC CTCF DBNDD1 ZNF146 TBX6 LRIG2 TMEM97 LSM4 B3GNT2 GCN1 NFE2L3 PHGDH POLR3G NPTX1 MSH6 ZNF114 PXDNL HACD3 SMG7 ZNF232
SEPHS1 COX6B2 VSIG10 NPAS1 ZNF69 SSC4D RBPMS2 ZC4H2 ARL2 HMGA1 LPCAT1 ZBTB24 ANKS6 PMF1 PGAM4 RNF26 PTCH1 BRCA2 PKDCC NDC1 GNPTAB SLC6A6 CACNA1B DDI2 KLKB1
PAK1 TFE3 G3BP1 LARP1 PDK3 HSD11B2 NVL DGCR2 PAXIP1 MTOR UNC5A GJA1 HDHD5 SPHK2 SIGMAR1 ZNF749 OLFML3 SLC29A2 PDCD11 DHCR24 SLC5A6 DNAAF2 ZNF138 EPHA1 PRKCG
ZNF296 KDM2B RAB3B AURKC ZNF691 HNRNPM PABPC3 ZNF8 KCNE5 PIK3C2A CBS TNFRSF8 ARHGAP42 ZNF724 ZNF620 BMPR1A CACNA2D2 PARS2 MUTYH CHERP DNAJC11 ADGRL1 FGFR2 ZNF483 CAMKMT
PIWIL2 CAPRIN2 TDRP TECR SINHCAF MAML1 CXADR ZNF614 TONSL ALG11 LARS1 LAMC3 ZFP82 SLC38A4 ZNF878 SLC30A3 PTAR1 MED22 TIMM17B NUP35 NPW NECTIN1 IPO5 ZNF239 PIF1
RYR1 UBA1 CNPY3 TMBIM6 DLGAP3 SYNGAP1 XPO5 GPR19 AFDN ALG3 NCOR2 EP400 NACC1 SETD1A VCL CHD8 HIP1 ANKRD24 YTHDF2 RIF1 ADGRV1 LGR4 FASN GPC3 ABCF1
EXD2 GRTP1 CHST6 AGPAT5 IGF1R BICD1 ALG6 RTN4RL2 PRMT6 C16orf96 NUP205 MUC3A PIK3R4 SETD5 SELENON ZDBF2 ALG13 DBN1 ZNF532 UBE2O SRRM2 KIAA0319L DHX34 ESYT3 ZNF418
XRCC5 SF3B3 C1GALT1 AGTRAP RND2 C1QBP EARS2 PLCXD1 KIF26A NAP1L3 ZNF678 PROCA1 WFIKKN1 MIF RCC2 PRDM10 TICRR XKR6 ALG8 RNF44 FGFR4 AGPAT1 PAWR NEK4 PCCA
GCNT2 WFDC2 GREB1L KAT14 SLC9A5 HDAC2 EHMT1 RMI1 SLC38A7 TYW3 OLFM2 KIF17 SLC35B4 FGFBP3 ATP11A MTHFD1 KPNA2 SLTM EBPL WDHD1 TCF3 DSCC1 ILF3 MTCL1 RGL3
HAPLN3 ZNF644 TTF2 NCLN LRIG1 SASS6 SMARCC1 MYH10 SOHLH2 KCNN1 ZNF280C NUP54 CHML TGS1 SLC2A14 EHMT2 INPP5F MCM3 KNOP1 MAGI1 AGO2 ZNF721 LARGE1 ZSCAN21 HEATR6
TRAP1 ZNF813 SHPRH NMB HSPA4 DNAJC14 DDX25 VANGL2 DDX23 SMO MCM5 TOP6BL KCNQ4 ZNF574 NLE1 ELOVL5 SMYD5 SLC25A29 TGIF1 CHAF1A SLC45A3 N4BP3 MBOAT7 VCAN DAG1
ACACA RTN3 LRGUK PDIA6 RFWD3 TEDC2 AKAP1 ZNF322P1 PLBD2 NEMP1 COCH GPR63 RFC4 PCDHB15 DPF2 PIPOX PRRC2C NAF1 GTF2I ZGRF1 NR2F6 PMS1 CTTNBP2 ZNF221 SART3
RBMXL1 POGZ HNRNPL UTP14C LMTK2 NR6A1 TMEM161A MLEC PUS7 UBE3D RCOR2 DPYSL3 JPH4 NECTIN3 ADCY2 IGSF9B TEAD2 ESPL1 ENAH HS6ST1 CCDC134 TIMELESS ANO7 UPK1A DDOST
TEX22 TP53I11 KDM5B SCNN1A THBS4 CTSC PHACTR4 TMEM201 ZNF609 XRCC6 ARFGEF3 GRIK5 FBRSL1 NUP62 PLCH1 DCAF15 RTN4R PTPN4 CASK TRDMT1 ARHGAP17 BCAT1 CNN2 COA7 CACNA1A
ICMT FAM221A PSIP1 PTPRS ZNF48 SCN5A APOE KIAA1958 HSP90AB1 XRCC2 POLR3A ZNF391 SCML2 PPIL1 FGF2 DPY19L3 ATP6V1G2-DDX39B DOT1L SHISA9 TGIF2 NUP155 ZNF607 STRBP CCDC150 TRERF1
PNPLA6 SLC13A3 ZNF670 SEMA4C CRABP2 RMI2 PGAP1 RRAS2 SLC17A7 B4GALT5 BICRA WBP11 MTARC1 SHANK2 DPH6 CNOT10 MYOZ1 CA11 RNPS1 PAGR1 SPTBN2 TAC3 TIMM13 LCMT1 SLC33A2
CCAR1 CHRNA7 UBE2K ZNF121 CBX5 PPP1R3B GLMN NMT1 MINPP1 GCSH MYBL2 USO1 MSH2 NELFA MAP1S GART TSR1

Low expression (987):
SLC30A4, TSHZ1, PTGR3, ARID5B, KMT5A, LRRC57, TNRC18, IFIT2, FYTTD1, RRAGB, MAX, AGPAT3, COMMD3, PEX11B, LONP2, ZHX1, ODF2, INPP1, NUDT19, POLR3GL, CDADC1, TCHP, ATXN1, SUN2, HIC1,
CCDC32, FN3KRP, DPF3, NDRG1, JOSD1, BIVM, TK2, STAM2, RGCC, ITPRID2, STX18, SLC25A46, YPEL5, SMYD2, DDHD2, APOLD1, ZNF436-AS1, ZNF706, ARFGAP3, SDCCAG8, SUCLG1, LYRM2, AKT1, MAPK11, HPCAL1,
H2AC18, GSTM3, CHMP4B, SLC25A28, EOLA1, DCTN3, TTLL11, VPS16, COMT, RAB22A, H2AC19, TMEM263, SYNE3, ST3GAL1, ZNF436, LPAR6, CFAP184, GOLGA1, HERC3, YAF2, TLR9, KIFAP3, PRKCE, CBX4, MED10,
SRR, MEAF6, ETFRF1, TIPARP, ZNF25, ZNF800, PRIMPOL, USP4, USP3, OXSM, ZNF584, PAG1, RING1, SLC16A4, IFT20, LIX1L, CDKN2C, ZFYVE19, UBE2J1, FBXL8, MED8, DENND6A, INPP4B, IER5L, MBNL2,
WASHC3, ROM1, PPP1R15A, FAM204A, NNMT, RNF19A, BTG2, TBC1D9, FBXL17, MEGF9, DPYD, ZNF503-AS2, SNX1, CCDC89, H2BC21, CCNY, RNF14, FAM161B, TG, PURA, TWF1, ASB8, LAMTOR5, GLTP, SH3TC1,
SQOR, DAZAP2, WHAMM, PARP3, BBS5, RAI1, GALK2, C5orf24, GASK1B, TERF2IP, SOX6, CNOT6L, CLIP4, AZI2, ZFAND2B, ARL2BP, PDE4D, FYRD1, KCTD18, ARRDC3, MBD2, MLLT6, FBXO8, STX12, SPACDR,
TXNRD2, DDIT3, ZBED11, PRDM8, ARHGDIB, CHMP3, SBDS, RAP1A, IL10RB, EHBP1L1, ALKBH3, IFITM10, SOS2, CCDC92, LYST, GADD45A, C1ORF134, FILIP1L, JRKL, ANKRA2, SLC40A1, NRIP1, IDNK, TRAPPC3, UBE2B,
MINDY3, MACROH2A1, BBOF1, TAPT1, SLC25A30, CTBS, FBXO32, BMI1, TOM1L2, DENND1B, FBXL3, FOS, ANKRD54, CLBA1, ZNF641, STX4, DYRK4, CPEB2, MTMR6, NFKB1, ZNF503, IL6ST, WHR1, IFIT3, EOLA2,
HSPA6, WDR5B, ACYP2, GRK5, SPOP, SPRYD7, CPNE3, VAPA, DYNLT3, EML2, CASP4, KLF9, NPR3, SNHG28, KLF6, SH3GLB1, DCAF10, TANK, LGALS8, IQCE, OAF, CHCHD2, BTBD19, CYTH1, DYNLL2,
CRYZL1, SPEF2, TMEM9B, UBALD2, NBPF15, CALCOCO1, CEP104, TCAF2, EXOC3-AS1, MXI1, MEIS1, GTF2IRD2, ECM2, JAK2, ZNF596, GNE, TAOK3, DNAJB2, PCGF5, SYNC, HSF4, DCLRE1C, LRRFIP2, MAFF, PIK3R1,
PICALM, PPP3CC, CALCOCO2, ABTB1, SCML1, KDM1B, PTEN, NICN1, MPC1, IFIT5, PXK, IL11RA, URB1-DT, KAT2B, C6orf89, ZNF441, STK16, SLC1A4, SMAD3, ANKRD42, C15orf61, ZNF487, RRP8, LYSMD1, TDRD7,
PIGY, GBP3, JUNB, ST6GALNAC2, BORCS7, TMX4, TIRAP, REV3L, ACSL5, TAF13, XPA, VPS29, ARPC4-TTLL3, CRTC3, CASP7, RBM48, HCFC2, PLD6, NBPF9, MAP3K7CL, SMAP2, CENPB, FOXK1, VAMP5, GPATCH11,
GNRHR2, CDC42, SIAE, GTF2IRD2B, TGFB3, BTBD9, C19orf12, IFI44, CAPN2, CBFB, TMEM140, ARB2A, SUSD6, MOCS2, STING1, MBNL1, ZFY, NIPSNAP3A, LINC01588, PIGZ, RAB2A, FITM2, PIK3IP1, RSPH3, ANKRD13A,
LYRM9, C2CD2L, MTRFR, GGNBP2, HCAR1, RXRB, KLF3, KLHDC1, NBR1, RNF103, ZNF438, PLEKHA2, COPZ2, MTURN, KLHL41, CMPK1, LY96, PLB1, STOML1, SIL1, SDSL, IFI16, PPP1R2, PHC2, MKRN2,
TRIP4, MARCHF5, ZBTB38, CCDC50, SIRT2, ZFAND2A, FAM120B, NUPR1, RBM18, SLC25A51, GUK1, USP30, TMEM107, BTBD6, BIRC2, RNF103-CHMP3, SLC25A14, ZFHX3, VMAC, ANXA1, RCAN1, CAPS, PNPO, JAK1, TNFSF13B,
RIN3, TMEM62, GOPC, RNFT1, CDKN2D, BCAP29, TRAF3, PIGX, IGFBP7, TIGD6, TCEA3, MVP, UTS2B, SLC25A20, MGLL, WDR13, XAF1, AK3, SPACA9, SLC9B2, CBX8, WASH6P, SLC46A3, IER5, FAM89A,
NEDD9, ZNF410, CAMK2D, RHCE, KLHL8, DTNBP1, RTF2, FBXO25, JHY, RUNX1, SP100, ENDOD1, MED31, KCTD20, CLEC2B, AIP, MTHFSD, PIK3CA, C15orf40, KLHL2, CFLAR, P2RX6, BHLHE40, CD68, AGAP3,
RALB, TF, BCL2L2, LZTFL1, HARS1, USP40, FAM149B1, TIFA, IFT88, NAGK, PLD1, PPP1R3D, HHAT, ABCA9, SNAP29, CPEB4, CCDC22, PDCD4, CYP2E1, CDKN2B, ERCC5, MST1, CLN5, ATG4A, FOXD2,
GNL1, CRADD, SH3BP5L, NDUFAF3, FBXO6, ETV3, ELF1, ZNF862, TRIM68, ATOSA, STIM1, ST20-AS1, PGM5, PDCD7, TRIM41, CIB1, CHIC2, DRC3, UVRAG, DBNL, TSPYL1, PMM1, MIDEAS, CD82, SERINC3,
LYRM1, CRYL1, NR4A2, WDR31, HEMK1, SH3RF3, UBA7, C2orf76, RNH1, LGALS1, UBE2D4, RAB40B, KCTD7, GSTK1, TRADD, CPLANE2, PYROXD2, HNRNPUL2, TCP11L2, FOXO3, SYNE1, DUSP28, NEK7, CTDSP1, DHX32,
CLK3, MXD1, ZNF619, SMPD1, RAP1GDS1, ZEB1, NUDT2, EPAS1, ERAP2, INAFM1, VAMP3, RBM43, BAHCC1, FBXL9P, ZNF654, SERTAD2, MR1, CAPN8, PXDC1, TRAPPC4, DUSP10, FOXC1, SPAG8, CLCF1, MTFR1L,
IGIP, HGSNAT, NOP9, TINF2, ARF1, NUB1, CRIP2, ANKRD44, RAD9B, ING4, FAM168B, PINK1, MYL12B, MXD3, HSBP1L1, MAP3K2, R3HCC1, SIK2, BPNT1, UFC1, KLF10, GPD1L, COQ6, MMAA, PEX5,
GRIN2C, ACADVL, POLK, PAF1, TMEM167B, TBC1D12, RNASEL, KLHL27, PTPRM, CAPN7, C6orf62, STAT2, EGLN1, APPBP2, KLF2, DHRS1, BBS2, ZNF672, ARIH2OS, SCP2, TEP1, STX8, DYNC2LI1, C5, STX11,
SAP30L, TMEM71, CMC4, KYNU, GTF2B, TXNIP, WDR82, APH1A, HTRA2, RRAGC, CREBRF, IFNAR2, LPXN, C4B, TTLL3, YPEL2, PYROXD1, CLIP1, TIPE1, ITPKB, DYNLT1, DPH1, TADA2A, RIPOR1, DAPL1,
ANTXR2, SYTL3, CAMK2B, FBXL14, TMEM234, VPS50, ACYP1, DHFR2, ATP6V1E1, NEDD4, GMPR, SYBU, THBD, ATOSB, LAMTOR3, RFK, MIMS2, NR3C1, FCHSD2, ZBTB22, KLF13, ATP5F1E, MDFIC, MOK, HMGCL,
SNX3, FEZ2, JUN, TLR1, C6orf47, NECAP1, SMARCA2, SYNJ1, APOL1, IFNAR1, SFXN3, SZRD1, VPS36, RIOK3, ZNF428, HADHB, LYPLAL1, VAMP7, EPCIP-AS1, AKR1C2, PDCD6, ZNF148, ALAD, ULBP2, ANKRD20A2P,
CD14, SELPLG, C4A, ITGB3, RNF113A, PPP2R5C, RGS3, ATP1A1-AS1, FCSK, TRAK2, CSAD, LRRK2, PITPNM2, NBPF20, CCDC159, PPM1F, HERPUD1, TBC1D23, GABARAPL2, OXR1, TBX15, SYCP2, LNPEP, SLC25A45, PLCL1,
CFAP53, SCD5, RIN2, EEF1AKMT1, ACTR10, MOB2, GLUD1, LRRC27, PEX26, DUSP1, SETD7, ZNF343, WNT11, RBMS3, ATP6V1F, EMP1, KIAA0513, RAB35, RIOX2, TFAP2E, FBXO4, NNT, BTN3A2, ANO7L1, SLC66A2,
FAM209A, AKAP6, VIM, SPIN2B, ELAC1, SNRK, THBS3, ST3GAL3, ZNF433, RNF6, MPP1, APOL3, RAB18, IZUMO4, ERMARD, SNX18, PTS, IDH3A, BAG1, PNPLA8, HAVCR2, ARHGAP24, KIFC3, SDCBP, TNFRSF14,
JOSD2, NMNAT1, IMMP2L, RSAD2, TIPRL, GLE1, PLAGL1, HSD17B8, ACAD9, S100P, ZNF547, NR4A3, CFAP119, CSGALNACT1, LMNA, TATDN2, MTHFD2L, VPS26B, CUL9, CCDC28A, ENDOV, ABITRAM, DENND4A, GOLGA7B, IFFO2,
SEC22A, NFIA, NABP1, FDX1, FKBP15, SERTAD1, C4orf33, ENC1, GOLGA3, HAGH, TRAF1, RILPL2, ADIRF, ZMYND11, RGP1, CMPK2, TBC1D2B, MYOM2, NOSTRIN, CYP26B1, TRIM69, TSC22D3, MTCP1, ASXL1, TBC1D20,
MKRN1, SYTL4, PPM1M, UBXN6, NBPF10, FAM174A, LONRF3, NRGN, GDPGP1, AP5S1, ACAA1, USE1, DCAF5, PDPK1, BIRC3, DNAI4, DNAL4, SLC35D1, ITPRIPL2, ARPC5, TEX264, ETFBKMT, IRF2BP2, ARHGEF37, HEXIM1,
MYO7B, LPIN1, IL1RAP, INCA1, MOB3A, OPTN, POLD4, HECA, ISY1, TICAM1, STAC3, FCRLB, GBP2, HIP1R, THAP3, MFSD1, PHF2, YPEL4, GADD45B, FHIP2B, SAR1A, PRPF18, CALHM2, PPP2R5B, NFIX,
TYMP, VPS28, SAMD9L, ZSWIM8, TXNDC11, PCGF1, PPP1R8, RNF11, STARD13, CDK20, TNFAIP1, CPT1A, STX10, UFM1, PLK3, KLHL36, ZBTB20, CCDC146, FMO5, ASTE1, OSTF1, FAM156A, GABPB2, GOSR2, STX5,
ARHGEF3, RUBCN, NBL1, GRB2, PLK2, ZNF324, PMP22, NIPSNAP2, ABHD10, EFCAB7, DPCD, SKAP2, MAPKAPK2, GLRX2, SMIM29, PFDN5, USP38, INTS12, SLC16A6, FERRY3, AP4B1, MYLK4, TOX4, SAR1B, RIT1,
TRMO, HYCC2, BROX, SLU7, VMA22, GDPD3, IKBKG, AMFR, ANKRD20A1, MSRB3, GMFG, ZNF703, C3orf62, TNIP1, TACC1, TSPAN1, TMEM192, PIGH, POC1B-GALNT4, CRACDL, RAB5C, UXT, GRK4, LTBP3, APOBR,
ARMCX3, VAMP4, NAA38, ETFB, LZIC, WRNIP1, TMUB2, CC2D1B, NMT2, ITIH3, TAGLN2, MTMR10, CBR3, GOLGA2, JMJD6, TYK2, SVIP, OTUD1, LIG4, RBKS, TMF1, SLC31A2, ZNF575, RWDD1, LENG1,
NSMCE2, LRP10, FAM3A, ZFP91, VSIR, FOSL2, MPPE1, LMO2, GALNT4, SDHC, CEBPD, H4C14, SLFNL1, ACTA2, GTF2E2, SNX9, NAPG, CYSTM1, ATG3, IDH3G, DOCK10, NLRP1, MICOS13, GPCPD1, IRF2,
FCHO2, SP140L, CRIP1, CARINH, PDRG1, GGT5, DPP7, GPR68, RHOBTB2, CAB39, CIMAP1B, PTPN18, BMP1, FBXO31, NAP1L5, COG1, ZNF516, PRMT2, TSHZ2, CTSS, CD47, RAB3GAP1, RBM3, FBXO9, PSMC1,
CCNDBP1, ZNF276, KBTBD2, CLEC4A, OSGIN1, KAT5, CPNE8, MTPN, GSTM1, SMU1, PEAR1, ABI3BP

Gene list: 4star
